Structure: Eprp
Species: Caenorhabditis elegans
Database: WormBase anatomy annotations
Description: embryonic cell
Identifier: WBbt:0006507
Parent terms: is a E lineage cell; is a embryonic cell

Genes expressed here (14):
- B0228.7 (S-methyl-5'-thioadenosine phosphorylase): uncertain, WBPaper00002318
- elt-2 (Transcription factor elt-2): WBPaper00040986; WBPaper00003129
- F22B7.9 (uncharacterized protein): WBPaper00002318
- F53H8.3 (Major facilitator superfamily (MFS) profile domain-containing protein): WBPaper00005281
- hcp-3 (Histone H3-like centromeric protein hcp-3): uncertain, WBPaper00005281
- hlh-2 (Helix-loop-helix protein hlh-2): WBPaper00002826
- med-1 (GATA-type domain-containing protein): WBPaper00004636
- nhr-79 (Nuclear hormone receptor family member nhr-79;Nuclear receptor domain-containing protein): WBPaper00040986; WBPaper00005281
- pax-3 (Paired box protein 3 homolog): WBPaper00040108
- pha-4 (Defective pharyngeal development protein 4): WBPaper00040986; WBPaper00002565; WBPaper00031983
- rsks-1 (Ribosomal protein S6 kinase beta): WBPaper00005281
- srh-2 (G protein-coupled receptor;Serpentine Receptor, class H): WBPaper00002197
- tlp-1 (Zinc finger protein tlp-1): WBPaper00040986; WBPaper00040108
- unc-32 (V-type proton ATPase 116 kDa subunit a 1): WBPaper00002318

Genes expressed here: WBPaper00040986 (38):
pbrm-1, mel-28, fkh-4, lin-13, hmg-1.2, sma-9, tps-2, eef-1A.1, R144.3, ceh-41, saeg-2, tbx-11, nob-1, rbm-26, myrf-2, lsy-27, T22C8.3, pal-1, ceh-21, ges-1, nhr-68, attf-2, F16B12.6, dpy-31, zip-9,
lin-1, die-1, nhr-69, elt-6, dhhc-10, nhr-49, lin-26, egl-27, lgmn-1, C25D7.10, sup-37, lir-2, cdc-5L
